plasma membrane protein complex
Caenorhabditis elegans, Gene Ontology annotations

Any protein complex that is part of the plasma membrane.

Identifier: GO:0098797
Parent terms: is a membrane protein complex; part of plasma membrane
Child terms with annotated genes: heterotrimeric G-protein complex (24); sodium:potassium-exchanging ATPase complex (3); voltage-gated calcium channel complex (7); voltage-gated potassium channel complex (16); dystrophin-associated glycoprotein complex (11); dystroglycan complex (5); sarcoglycan complex (3); dystrobrevin complex (2); catenin complex (7); AP-2 adaptor complex (5); clathrin coat of coated pit (7); plasma membrane proton-transporting V-type ATPase complex (1); NADPH oxidase complex (2); ATP-binding cassette (ABC) transporter complex (1); gamma-secretase complex (6); plasma membrane signaling receptor complex (51); amino acid transport complex (4); EFF-1 complex (1)
Aspect: cellular component
Evidence codes: IBA biological aspect of ancestor; IDA direct assay; IEA electronic annotation

Genes annotated directly (4):
- aps-2 (AP complex subunit sigma): part of, IEA
- ilcr-1 (Interleukin cytokine receptor-related protein 1): part of, IDA PMID:28099418
- ilcr-2 (Interleukin cytokine receptor-related protein 2): part of, IDA PMID:28099418
- T02G5.3 (EF-hand domain-containing protein): part of, IBA

Further genes annotated to more specific terms (140):
aat-1 aat-6 abch-1 acr-10 acr-11 acr-14 acr-15 acr-16 acr-17 acr-18 acr-19 acr-2 acr-25 acr-3 acr-6 acr-7 acr-8 acr-9 apa-2 aph-1 aph-2 apr-1 atgp-2 bar-1 bli-3
C09B8.3 ccb-1 ccb-2 chc-1 clic-1 daf-1 daf-2 daf-37 daf-38 dgn-1 dgn-2 dgn-3 dpy-23 duox-2 dyb-1 dyc-1 dys-1 eat-2 eff-1 egl-19 egl-2 egl-36 exp-2 F01D5.6 F15B9.10
gbb-1 gbb-2 glr-1 goa-1 gpa-1 gpa-10 gpa-11 gpa-12 gpa-13 gpa-14 gpa-15 gpa-16 gpa-17 gpa-18 gpa-2 gpa-3 gpa-4 gpa-5 gpa-6 gpa-7 gpa-8 gpb-1 gpb-2 gpc-1 gpc-2
gsa-1 hmp-1 hmp-2 hmr-1 hop-1 ina-1 jac-1 kqt-1 kqt-2 kqt-3 kvs-1 kvs-2 kvs-3 kvs-4 kvs-5 lev-1 lev-8 lgc-20 lgc-21 lgc-22 lgc-25 lgc-26 lgc-27 molo-1 mps-1
nkb-1 nkb-2 nkb-3 nrfl-1 odr-3 orai-1 pat-2 pat-3 pat-4 pbo-5 pbo-6 pen-2 R02D5.3 sel-12 sgca-1 sgcb-1 sgn-1 shk-1 shl-1 shw-1 shw-3 sma-6 sol-1 sol-2 spe-4
stg-1 stn-1 stn-2 tag-180 unc-17 unc-2 unc-29 unc-36 unc-38 unc-41 unc-63 vha-16 wrm-1 Y12A6A.1 Y54E2A.10
